Organism: Homo sapiens
Source: Harmonizome dataset DisGeNET Gene-Disease Associations
Set type: disease
Association: gene-disease associations curated from genetic association studies
Measurement: genetic association by data aggregation from genome-wide association and other genetic association studies

Genes (13):
AGTR1, ASCL1, ATRX, CDKN1B, DRD2, GH1, IGF1, PER2, PMS2, POMC, PRL, PTEN, TLE4

Gene set: Pituitary Carcinoma
Link: https://www.disgenet.org/browser/0/1/0/C0346300
